Gene list: regulation of systemic arterial blood pressure by hormone (GO:0001990)
Species: Danio rerio
Database: FishEnrichr library GO Biological Process 2018
Set type: genes annotated to a Gene Ontology biological process

Genes (9):
- ace2 (angiotensin converting enzyme 2)
- avpr1aa (arginine vasopressin receptor 1Aa)
- avpr1ab (arginine vasopressin receptor 1Ab)
- avpr2aa (arginine vasopressin receptor 2a, duplicate a)
- avpr2ab (arginine vasopressin receptor 2a, duplicate b)
- avpr2l (arginine vasopressin receptor 2, like)
- oxtra (oxytocin receptor a)
- oxtrb (oxytocin receptor b)
- si:dkey-178o16
